Phenotype: Morning glory anomaly
Species: Homo sapiens
Database: Human Phenotype Ontology gene annotations
Description: An abnormality of the optic nerve in which the optic nerve is large and funneled and displays a conical excavation of the optic disc. The optic disc appears dysplastic.
Identifier: HP:0025514
Synonyms: Morning glory disc anomaly; Morning glory disk anomaly; Morning glory optic disc
Parent terms: is a Abnormal optic nerve morphology

Genes with this phenotype in their diseases (7):
- DNM1L (dynamin 1L): Autosomal dominant optic atrophy, classic form (ORPHA:98673, frequent)
- HMX1 (H6 family homeobox 1): oculoauricular syndrome (OMIM:612109, 2/3)
- OPA1 (OPA1 mitochondrial dynamin like GTPase): Autosomal dominant optic atrophy, classic form (ORPHA:98673, frequent)
- PAX2 (paired box 2): renal coloboma syndrome (OMIM:120330)
- PAX6 (paired box 6): bilateral optic nerve hypoplasia (OMIM:165550, 1/8); Microphthalmia/Coloboma 12 (OMIM:120200)
- PPIB (peptidylprolyl isomerase B): Autosomal dominant optic atrophy, classic form (ORPHA:98673, frequent)
- TMEM237 (transmembrane protein 237): Joubert syndrome 14 (OMIM:614424, 3/14)
